Organism: Rattus norvegicus
Source: Rat Genome Database disease ontology annotations
Evidence codes: ISO sequence orthology

Genes annotated directly (1):
- Kcnk3 (potassium two pore domain channel subfamily K member 3): ISO from OMIM; ISO from ClinVar PMID:17576681

Disease: primary pulmonary hypertension 4
Identifier: DOID:9006572
Synonyms: KCNK3-related condition; PPH4
Parent terms: is a primary pulmonary hypertension
